Phenotype: axon outgrowth variant
Species: Caenorhabditis elegans
Database: WormBase phenotype annotations
Description: Any variation in the processes that govern the extension of axons compared to control.
Identifier: WBPhenotype:0001224
Parent terms: is a neuronal outgrowth variant
Child terms with annotated genes: axon guidance variant (181); axon branching variant (40); commisure growth variant (17); long range axon migration variant (2); short range axon migration variant (2); ectopic axon outgrowth (24)

Genes whose perturbation gives this phenotype (74):
- arf-5 (ADP-ribosylation factor): (allele) WBPaper00044649
- C01G10.20: (allele) WBPaper00001105
- C01G10.21: (allele) WBPaper00001105
- C08A9.3 (SID1 transmembrane family member 1): (allele) WBPaper00031981
- C25D7.19: (allele) WBPaper00001105
- cam-1 (Tyrosine-protein kinase receptor cam-1): (allele) WBPaper00003653; (allele) WBPaper00060654
- ccar-1 (DBC1/CARP1 catalytically inactive NUDIX hydrolase domain-containing protein;SAP domain-containing ribonucleoprotein): (allele) WB:WBVar00090539
- ceh-10 (Homeobox protein ceh-10): (allele) WBPaper00036308
- ceh-14 (LIM/homeobox protein ceh-14): (allele) WBPaper00036308
- ceh-17 (Homeobox protein ceh-17): (allele) WBPaper00036308
- col-99 (Cuticle collagen 99;Putative cuticle collagen 99): (allele) WBPaper00053867
- cwn-2 (Protein Wnt-2): (allele) WBPaper00060654
- ddr-2 (Discoidin domain-containing receptor tyrosine kinase B): (allele) WBPaper00053867
- dpy-18 (Prolyl 4-hydroxylase subunit alpha-1): (allele) WBPaper00053867
- egl-44 (TEA domain-containing protein;Transcription enhancer factor-like protein egl-44): (allele) WBPaper00001105
- egl-45 (Eukaryotic translation initiation factor 3 subunit A): (allele) WBPaper00001105
- egl-46 (Transcription factor egl-46): (allele) WBPaper00001105
- enu-3.1 (ENhancer of Uncoordination): (allele) WBPaper00038105; (RNAi) WBPaper00038105
- enu-3.2 (ENhancer of Uncoordination): (RNAi) WBPaper00038105
- enu-3.3 (ENhancer of Uncoordination): (RNAi) WBPaper00038105
- enu-3.5 (ENhancer of Uncoordination): (RNAi) WBPaper00038105
- enu-3.6 (ENhancer of Uncoordination): (RNAi) WBPaper00038105
- gex-2 (Cytoplasmic FMR1-interacting protein homolog): (allele) WBPaper00032907
- gex-3 (Membrane-associated protein gex-3): (RNAi) WBPaper00032907
- hlh-16 (BHLH domain-containing protein): (RNAi) WBPaper00039859
- hlh-3 (Helix-loop-helix protein 3): (allele) WBPaper00031977
- let-60 (Ras protein let-60): (allele) WBPaper00001105
- lin-23 (F-box domain-containing protein;F-box/WD repeat-containing protein lin-23): (allele) WB:WBVar00094772
- madd-2 (E3 ubiquitin-protein ligase TRIM9): (allele) WBPaper00027335
- mec-17 (Alpha-tubulin N-acetyltransferase 1;N-acetyltransferase domain-containing protein): (allele) WBPaper00041152; (allele) WBPaper00044649
- mig-15 (Serine/threonine-protein kinase mig-15): (RNAi) WBPaper00045272
- mig-2 (Ras-related C3 botulinum toxin substrate 1;Signal recognition particle protein): (allele) WBPaper00001105
- mnm-7: (allele) WB:WBVar01473953; (allele) WB:WBVar01473954
- nid-1 (Nidogen): (allele) WBPaper00053867
- odr-10 (Serpentine receptor class r-10): (allele) WBPaper00003665
- rack-1 (Small ribosomal subunit protein RACK1): (RNAi) WBPaper00037834
- rax-3: (allele) WBPaper00027335
- rax-4: (allele) WBPaper00027335
- rax-5: (allele) WBPaper00027335
- rax-6: (allele) WBPaper00027335
- rig-6 (Contactin rig-6): (RNAi) WBPaper00041705
- rin-1 (Protein kinase domain-containing protein;Protein sprint;Rab-GAP TBC domain-containing protein;SH2 domain-containing protein;TLDc domain-containing protein;VPS9 domain-containing protein): (allele) WBPaper00043985
- rpm-1 (E3 ubiquitin-protein ligase rpm-1): (allele) WBPaper00031828
- sax-1 (Serine/threonine-protein kinase sax-1): (allele) WBPaper00003665
- sax-2 (MOR2-PAG1_N domain-containing protein;Protein furry C-terminal domain-containing protein): (allele) WBPaper00003665
- sax-3 (Protein sax-3): (allele) WBPaper00003665
- sax-5: (allele) WBPaper00003665
- sax-6: (allele) WBPaper00003665
- sax-9: (allele) WBPaper00003665
- sem-4 (Spalt-like protein sem-4): (allele) WBPaper00001105
- sod-3 (Superoxide dismutase): (allele) WBPaper00031981
- tax-4 (Cyclic nucleotide-gated channel): (allele) WB:WBVar00088278
- tba-1 (Tubulin alpha chain): (allele) WBPaper00036056
- tbb-1 (Tubulin beta chain): (allele) WBPaper00036056
- tbb-2 (Tubulin beta-2 chain): (allele) WBPaper00036056
- unc-116 (Kinesin heavy chain): (allele) WB:WBVar00144701
- unc-129 (BMP-like protein unc-129): (allele) WB:WBVar00145247
- unc-14 (RUN domain-containing protein): (allele) WB:WBVar00143001
- unc-20: (allele) WB:WBVar00142969
- unc-30 (Homeobox domain-containing protein;Homeobox protein unc-30): (allele) WB:WBVar00143025
- unc-33 (Amidohydrolase-related domain-containing protein;Protein unc-33): (allele) WBPaper00001105
- unc-34 (VASP tetramerization domain-containing protein;VASP_tetra domain-containing protein;WH1 domain-containing protein): (allele) WBPaper00001105
- unc-40 (Netrin receptor unc-40): (allele) WBPaper00001105; (allele) WBPaper00003665
- unc-44 (AO66 ankyrin;Ankyrin-2;Trans-sialidase;UNC-44;ZU5 domain-containing protein): (allele) WBPaper00003665
- unc-5 (Netrin receptor unc-5): (allele) WBPaper00038105
- unc-51 (Serine/threonine-protein kinase unc-51): (allele) WBPaper00001105; (RNAi) WBPaper00024595
- unc-6 (Netrin unc-6): (allele) WBPaper00001105; (allele) WBPaper00027335; (allele) WBPaper00038105
- unc-71 (Disintegrin and metalloproteinase domain-containing protein unc-71): (allele) WBPaper00001105
- unc-73 (CRAL-TRIO domain-containing protein;DH domain-containing protein;Rho guanine nucleotide exchange factor 26;Triple functional domain protein): (allele) WBPaper00001105
- unc-76 (MitMem_reg domain-containing protein;UNC-76): (allele) WBPaper00001105; (allele) WBPaper00003665
- unc-86 (Transcription factor unc-86): (allele) WBPaper00001105
- vab-1 (Ephrin receptor 1): (allele) WBPaper00003665
- vab-3 (Paired box protein 6 homolog): (allele) WBPaper00003665
- wve-1 (WH2 domain-containing protein;Wiskott-Aldrich syndrome protein family member): (RNAi) WBPaper00032907

Further genes annotated to more specific terms (185):
21ur-15583, apb-3, asd-2, ast-1, atat-2, axl-1, B0041.5, B0041.8, bar-1, bub-1, C03E10.3, C17F3.1, C37A5.11, C48E7.7, capg-1, cdh-4, cdk-8, ced-1, ced-10, ceh-13, ceh-99, cfz-2, cha-1, cic-1, ckr-1,
cpn-1, ctl-1, ctl-3, cul-2, cup-2, cwn-1, D2007.2, daf-12, daf-2, delm-2, dex-1, dhs-9, dig-1, dpy-22, dsbn-1, eak-6, efn-4, egl-15, egl-2, egl-20, egl-9, ehbp-1, epg-8, F26B1.8, F26E4.5,
F34H10.1, F47B3.1, F47B3.6, F47G4.14, F56A11.14, fax-1, fbxb-93, fln-1, fmo-1, fmo-4, fmo-5, gei-1, gei-17, goa-1, grl-22, ham-3, hlh-8, hmg-3, hmr-1, homt-1, hse-5, hst-2, hst-3.2, hst-6, hum-7,
ina-1, K06A4.15, kal-1, klu-2, lad-2, lbp-5, lem-3, let-355, let-49, let-526, lin-17, lin-39, lin-5, lin-59, lpd-3, mab-20, mab-9, max-1, max-2, mdt-10, mdt-15, mdt-18, mdt-21, mdt-8, mec-12,
mec-15, mec-7, mig-10, mnm-2, mnm-6, nas-5, nck-1, pag-3, pak-1, pde-6, pha-2, plx-2, ppm-1.A, pqn-20, pry-1, pst-1, ptp-3, pxn-2, R06C1.15, rac-2, rax-2, rga-8, rhgf-1, rnp-6, rpl-17,
sdn-1, set-25, slc-25A42, slt-1, smd-1, spat-3, spon-1, strd-1, sup-17, sur-2, syd-1, syd-2, syd-9, sys-1, syx-16, T04C9.2, T08B2.12, T15D6.9, T16G1.5, T24D1.3, T28A8.3, ten-1, tir-1, trpp-8, unc-10,
unc-101, unc-104, unc-13, unc-130, unc-17, unc-2, unc-25, unc-27, unc-39, unc-70, unc-75, unc-95, vang-1, vem-1, vhl-1, W03A5.1, W03D8.8, wrm-1, wsp-1, wwp-1, Y105E8B.9, Y106G6A.4, Y106G6H.8, Y18D10A.21, Y32F6B.8,
Y34D9A.3, Y37H9A.1, Y55D5A.1, Y56A3A.2, Y62F5A.11, Y62F5A.12, ZC262.7, ZC581.9, zfr-1, zig-4
